Disease: Hemorrhage
Species: Homo sapiens
Database: Comparative Toxicogenomics Database
Identifier: MESH:D006470

Marker or mechanism genes (22):
- AHR2: PMID 27576004
- APOB (apolipoprotein B): PMID 31186542
- BDKRB2 (bradykinin receptor B2): PMID 16514058
- CYP2C9 (cytochrome P450 family 2 subfamily C member 9): PMID 18429757, 18756910, 20597268, 25521356, 27581200
- EPHA7 (EPH receptor A7): PMID 30357299
- F2 (coagulation factor II, thrombin): PMID 7740448
- FERMT3 (FERM domain containing kindlin 3): PMID 18278053
- FOS (Fos proto-oncogene, AP-1 transcription factor subunit): PMID 7844257
- GATA4 (GATA binding protein 4): PMID 31190750
- GATA6 (GATA binding protein 6): PMID 31190750
- ITGB3 (integrin subunit beta 3): PMID 16153930
- NQO1 (NAD(P)H quinone dehydrogenase 1): PMID 27581200
- P2RY12 (purinergic receptor P2Y12): PMID 11196645
- PLAT (plasminogen activator, tissue type): PMID 15016487, 15502123, 22507835, 2514002, 8082347
- PLAU (plasminogen activator, urokinase): PMID 15502123, 15557913, 8225663, 9266785
- PODXL (podocalyxin like): PMID 22016802
- POMC (proopiomelanocortin): PMID 1267567, 3014908
- REN (renin): PMID 6991409
- SERPINA1 (serpin family A member 1): PMID 412531
- STXBP2 (syntaxin binding protein 2): PMID 30696774
- VEGFA (vascular endothelial growth factor A): PMID 31068094
- VKORC1 (vitamin K epoxide reductase complex subunit 1): PMID 20597268, 26445138

Therapeutic target genes (3):
- F7 (coagulation factor VII): PMID 12707733, 12851533, 16553518
- IL11 (interleukin 11): PMID 17980069
- TNFRSF8 (TNF receptor superfamily member 8): PMID 29984229
